# positive regulation of GTP binding (GO:1904426)

Organism: Mus musculus
Source: miEAA, GO Annotations indirect mature

microRNAs (19):
mmu-miR-1942 mmu-miR-199a-5p mmu-miR-145a-5p mmu-miR-23b-3p mmu-miR-466k mmu-miR-466d-5p mmu-miR-133a-3p mmu-miR-31-5p mmu-miR-2136 mmu-miR-466i-5p mmu-miR-377-3p mmu-miR-335-3p mmu-miR-200a-3p mmu-miR-23a-3p mmu-miR-141-3p mmu-miR-1192 mmu-miR-466l-5p mmu-miR-495-3p mmu-miR-342-3p
